# Nobox

Organism: Mus musculus (genes given as human orthologs)
Source: Harmonizome dataset JASPAR Predicted Mouse Transcription Factor Targets 2025
Set type: transcription factor
Association: target gene-transcription factor associations predicted using known transcription factor binding site motifs
Measurement: association by computational motif search

NOBOX oogenesis homeobox. This homeobox gene encodes a transcription factor that is thought to play a role in oogenesis. In mice, it is essential for folliculogenesis and regulation of oocyte-specific genes. Defects in this gene result in premature ovarian failure type 5.[provided by RefSeq, May 2011] (NCBI Entrez Gene Database, 135935)

Genes (1665):
SPIN2B, VN1R5, PRAMEF7, OR8K3, ZNF34, PRL, OR4C15, OR5P2, OR5B3, OR8G5, OR8H3, DEFA6, RBMY1D, OR4A16, EIF1AY, TAS2R14, OR14C36, SYCP3, ALYREF, CLDN34, IFNA7, MRGPRX1, SSX4B, OR2AG2, OR7E24,
OR5AC2, OR4B1, OR5T2, KRTAP4-3, PRSS2, OR5T3, OR7G2, MSANTD5, HSD3B1, CSTA, OR10AG1, SLCO1A2, SPATA31F1, SULT2A1, OR5K3, OR5M11, OR4X2, OR5D18, SLC22A9, KLRC1, CWC22, OR5H15, POTEA, OR4C46, SPOP,
OR4C11, TCL1B, OR14A2, TAAR8, KRTAP10-11, OR2AK2, OR5AL1, PCDHB5, OR2AJ1, OR5K4, REG1B, OR5AN1, OR7D4, OR2AP1, OR52R1, HAVCR1, OR52N2, CCL21, OR8B12, OR51F1, OR4S2, OR5M9, OR2H1, MAGEB6, OR4C16,
PZP, MS4A6A, GZMB, SERPINB6, CYP3A5, APOBEC2, OR8D2, TAS2R10, KRTAP4-5, CMC4, OR5D3, SERPINB3, FBXW12, LPA, OR10Q1, ZNF429, CHIA, OR2Y1, TAS2R13, SRP54, ANGPTL3, OR5M1, ADD3, DSG1, OR5W2,
CLEC4C, PHF11, AADAC, OR4C12, OR4L1, SERPINB9, OR2T5, CSN1S1, KLRB1, OR4F17, CHCHD4, TSHB, OR6C65, CHGA, RGS18, OR7G1, CES1, PCDHA4, OR4F6, OR5F1, MAGEB5, KRT28, OR2T7, PCDHB4, OR9K2,
CYP4F12, OR8D1, RAD21L1, CHAF1A, CDC5L, CATSPERE, OR7A17, H2BC4, NLRP9, PSTPIP2, CCDC172, OR4C45, SERPINA3, AKR1B10, PMEL, CRISP3, CES2, ITM2C, OR11H7, CLEC2D, SIRPB1, PCLAF, OR8B3, NIPSNAP3A, TPP2,
OR6C1, OR10Z1, ZNF780A, OR1N1, OR51Q1, OR8U1, OR8G3, PRR23B, OR4D10, PCDHGA7, GBP2, OR6C75, LRIG3, ANXA10, OR2F2, KRTAP13-3, CYP2R1, AADACL4, LY6S, FABP2, VPS41, OR9Q2, OR2W1, OR52E6, FSHB,
MRPL15, OR5I1, PHYHIPL, OR6C3, LDLR, DEFB110, TESK2, OR4P4, TTC23, TAS2R4, VN1R4, H2AL3, BGLAP, NUP43, LSM10, VWA5A, SEPTIN11, SYSRN, MRPL13, FPGT-TNNI3K, RPAP2, OR9I1, MMP12, MACC1, GAPDH,
OR5J2, MRPL35, H4C15, DMTF1, NPVF, PXT1, PRTG, PSMC1, SUCLG1, IDI2, EPGN, CDH19, OR1B1, ADAM20, PRPS1L1, CD200R1, FAM9B, FABP9, TEX13D, DSCAM, MAGED4, LZTFL1, MPZ, H2BC13, GPR22,
OR8A1, GSTZ1, LRRC19, TMEM62, BRS3, CYP2A7, AGR2, FGL1, STYX, OR5K2, OR6C6, TRIM6-TRIM34, COPS2, ANG, KLRK1, OR56B1, IMMT, MRPL1, CTNNB1, DSG4, PBK, OR1A2, TRIM43B, TMEM213, OR13C3,
OR56A3, TRAPPC3L, DEFB107A, ADORA3, TMIGD3, SLC6A2, TMPRSS11D, IAPP, TBC1D1, BCLAF3, WDR44, OR5B2, TCERG1, SPINK8, SALL4, PCDHA9, OR5M3, DCT, MAB21L1, ANKRD37, CELF1, HMGXB4, KLK1, CCDC126, DCN,
RAD51B, OR11G2, GNG5B, PPT1, DEFB4B, DHRS7C, GTF2H2C, SLC10A2, RCBTB2, FAM32A, PCDHA1, GPATCH4, L3MBTL4, SLC4A4, RMDN2, OR4K15, OR2A12, GRID2, STX18, SPOCK3, AGAP2, ASTL, GREM2, NLRP4, OR8K5,
NME7, ENPP3, LIPI, SLC4A10, BRCC3, TMEM260, BRD3, MICA, OR2B11, NEU3, WDR38, LPIN2, FMO4, MINDY4B, PKIG, CYLD, CHRNA5, MED30, ACADL, OR10A3, VANGL2, C5, ZAR1L, OR6N1, ZNF724,
OR5L1, TAF7, COX16, KTN1, GSPT2, JAGN1, PPP4R3C, APOL3, MAGEA10, POLK, OR52A5, ZNF25, EVI2A, BCL2L15, NEUROD6, OR10V1, COLEC10, OR6K2, TEX15, ZC3HC1, PCDHGA8, CHURC1, OR10G9, MC2R, RNF138,
OR6C70, CHURC1-FNTB, MRPS31, SLC26A7, H1-6, SNRNP27, F13B, KIAA1210, ALKBH1, VWA3B, DEFB113, KAT2B, OGN, BORCS7, NUP160, CCL23, OR10W1, FETUB, MBD3L5, ADAMTS9, ACOT1, SETX, LOC112694756, IDI1, ZBBX,
TCEAL6, ZNF536, EFEMP2, OAS1, NECTIN3, SMOX, EIF3J, LOC105378220, PNKD, KRTAP27-1, ENPP6, CAPSL, FBXO34, FAM161B, COQ6, ESX1, GRXCR2, IMPG1, EVI2B, RAD51AP2, OR51V1, PIK3C2G, OR1J1, NLRP5, RNASE3,
YIPF4, OR9H1, MORC3, PTGS1, GNG10, OR2L13, ATP5F1A, SPINK9, AOC1, AADACL2, AFM, ATAD2B, MRE11, UCN3, UGT2A1, OR51E2, PLPPR2, OR51C1, YIPF7, JMJD1C, OR5B12, FAM227B, DEFB105B, SLC35G1, UGT2A2,
ATP5MGL, HTR2B, OLR1, MFAP5, PPARGC1A, PRSS12, HNRNPC, APOOL, ST20-MTHFS, OR6N2, CLXN, LY96, FEZF2, RHOG, GTPBP1, AMBN, CNGA1, SLC7A13, CTAG1B, ZSWIM8, CYCS, OR4A47, POC1B, ZFHX4, TRIM5,
OR4F29, OR14J1, KRT222, GPR18, CERKL, OR9Q1, VAPB, PMEPA1, TNRC6A, NEUROD1, CDKAL1, HIPK4, PRKAB1, BTLA, UGT1A7, LRP10, KRTAP3-3, ABCB1, SLC6A16, BAIAP2, PCLO, SYT16, RACK1, MSL3B, QPCT,
SH2D1B, COPS3, IL18, PRR9, SENP2, ZNF233, EPC2, GLYAT, PCDHB14, PTP4A1, SSBP3, OR6K3, SFT2D1, LCE5A, RBMXL1, OR10G6, SGCG, NMS, MPG, VPREB1, DCBLD2, SCG2, CLINT1, RAD54B, PCDHGA5,
OR5D14, CERS1, PRDM1, CYP7A1, MUSK, EML6, ASPM, OR51G1, SIGLECL1, COPA, SHPRH, MIOX, OR52N5, CDH26, RRH, SEL1L, TUBB, ZNF212, POP5, OR5M8, HBQ1, LRIF1, MAGEL2, FGB, DMRTA1,
ALKBH8, ODAM, FGF10, VLDLR, PRR27, DRGX, PLSCR4, DOLPP1, PCDHA5, KTI12, PPP1R2B, ACOD1, TM4SF19, DDI1, SPTA1, OR4D5, MAPK1IP1L, DNAJB14, ZKSCAN1, EIF4ENIF1, ARMCX1, NCKAP5, TAS2R46, METTL21C, LMBRD2,
SDCBP, ZNF239, OR10A2, LIPF, ACOT9, CREB3L4, LENG8, OR13H1, LAMTOR4, ASH2L, MALRD1, MYH3, NHLH2, FUT8, RAMP2, TES, ADGRG4, CNGA3, EOLA2, UPK1B, XIRP2, IMMP2L, ITGBL1, SYTL5, GABRG1,
STAP1, FBXW2, FSD2, SLC30A9, SLC16A4, CACNA1D, OR4C6, MED27, IL11RA, CYB5R1, DTHD1, HOXC6, OR5B21, TFEC, GMPS, PALLD, CAPN7, OR8U3, PHOX2B, OR52N4, STAMBPL1, ANKLE1, COPB1, CEP57, NFU1,
LRRC63, DPPA4, HBS1L, CSMD3, ZCCHC7, TNFSF13B, TLR1, CNOT7, PSME1, CS, COMMD3, OR6F1, OR10H3, SLC17A6, ENTPD4, RPP40, STT3A, OR10G3, CD36, RIOK2, PCDHGA11, TMEM14A, EPB41L2, OR5D16, DNAH5,
WDR20, LUC7L2, MAGEB18, PFKM, FTH1, APLNR, EPYC, ATL3, PATE1, ADAM29, SLCO6A1, TRNT1, HEPH, ABCF3, CHORDC1, VIT, S1PR1, FRMD4A, SFTPA2, CAVIN4, OGFRL1, PRDX5, TP53, F8A1, RAB18,
ARPC1B, SLFN11, ADRA2A, SLC6A20, PDPK1, BCL2A1, OR1S2, SMU1, MRPS9, RNASET2, TMEM69, DNA2, GOLPH3L, SEC16B, POLR1A, DHRS9, TECTB, MYLK, KLKB1, GNAT3, HMGCLL1, MBL2, ATP13A4, PHLPP2, CABYR,
SOCS6, OR2T1, FMC1-LUC7L2, TEX47, SPATA17, KRT33A, PSMD14, AKR1B1, KLHL41, DMD, TRIM24, SCN3A, PSMA7, SMG6, KIF14, TSHR, GAP43, CMTR2, HAUS1, SRR, PIGT, SLC22A14, OR51B4, ZNF775, TAF13,
ANO3, TMIGD1, TCEAL9, ITCH, FDFT1, RETNLB, SPATS2L, MED6, ANKRD49, SLC39A12, BMP5, MCMDC2, TOX4, SGF29, ZNF892, EMP1, TMEM8B, CCP110, SMIM18, POU3F4, MSANTD4, OVCH2, UBE2A, FKTN, LRRTM4,
ADCY10, CCDC184, RPL4, DTWD1, PCDHGA12, FOXJ3, OR2A1, OR2A4, WDR36, RBMX2, TMEM43, OR9G9, CLEC10A, RMI2, OR4D6, MCTS1, BMX, B4GALT4, MEST, IL34, DDX56, FABP5, PSMC6, MALSU1, GCG,
RAG2, OR56B2, AQP9, AREG, FOLH1, AGTR1, MIPEP, NAT8, CACNB2, ZRSR2, POLR2K, GPX4, OR51S1, COPS6, ACOX3, OR10D3, OR52B4, MOGAT1, SSMEM1, ARHGAP32, SMIM10L2B, OR4Q3, MVB12A, STX12, OR2T6,
CCDC32, CCDC194, ARL13B, SERPINI2, CHRNA6, HSD17B4, WDR49, MRPL40, AK9, TMX3, BCAS2, DGKB, CHD9, POC5, TNFSF15, PDLIM3, MRPL41, LIPM, PIK3CG, SLPI, APOLD1, AVPR1A, IL18RAP, COX5A, SLC35F6,
OR13G1, SYNPO2, LSMEM1, LRRC10, CFAP44, ANP32A, TCP10L, BAHCC1, ARG2, MFSD12, LAPTM4B, OR9A2, MPLKIP, CNPY2, KERA, PLSCR1, TRMT2B, HEMGN, DAND5, BLVRA, SLC34A1, PM20D1, FRMPD4, SASS6, TAS2R42,
ACSM2B, GALNT5, NCK2, KRT73, ENSA, GPR75-ASB3, MYRFL, SDF2, OR13D1, SHCBP1L, SNAP25, PAX5, AFAP1, QRFPR, PCDHB3, WIPI2, TMEM225, GPR75, ZRANB1, CTBS, ATP6AP2, THOC2, PTRHD1, GPX1, CYLC2,
CWF19L2, OR10H2, AARS1, KMT5C, SELENOI, G6PC1, SERTM2, TMEFF2, LEPROT, LALBA, CLPB, PTCRA, SPTSSB, LEFTY1, TDRKH, CRISP1, RNF17, CETN1, ACTRT3, COX7A2, IL1RAPL1, ZIC3, RBM45, HAL, PUS10,
B3GLCT, SLC17A3, TTC29, KIDINS220, SEL1L2, ZNF750, ARL9, SULT1E1, TEFM, ABCB7, DMRTA2, HDGF, CRISPLD1, PCDHA10, UNCX, BCO1, SERPINA2, CCDC179, APBB1IP, DDI2, CDH10, POLR3B, NKX1-1, RPL5, CRTAC1,
EFCAB5, GP6, ERICH5, KRTAP5-11, MRPS21, PLA2G4C, FAM53A, IPO7, NONO, POT1, OR51I2, NSFL1C, CCDC89, EMC2, DDX27, LARP6, PCGF1, PNRC2, RDH11, TGFBRAP1, ASPN, KSR2, GFAP, CCNB1, KRT25,
DPEP2, TNK2, RAB19, NXPH1, ADHFE1, ADCK1, SCN2A, MAGEB16, OR11H4, LURAP1L, FAM170A, TNFRSF18, AGK, CYB561A3, FXYD6-FXYD2, RNF113A, PINLYP, TBC1D9, KGD4, SGO1, TENT2, IARS1, MINAR2, CKS1B, EOMES,
MPHOSPH8, VWF, RBM22, IFRD1, HELQ, ARL2BP, ZSCAN12, MRPS18C, SERPINB10, SATL1, PSMD2, ACBD7, OR6X1, MPZL2, FER, CLCN7, HMGN5, INS, D2HGDH, RAP2B, LARS2, MYBPC1, CNTNAP2, BHLHE22, TM4SF4,
BACE2, SPAM1, LRRC8D, MED24, GZF1, TLE3, CCDC17, OR6C2, TOP3B, TCF20, ORC5, ST3GAL3, ST3GAL5, GTF2E2, MSGN1, METAP1, PKHD1, VSIG2, ZNF609, USP44, ESCO2, AHCYL2, POLG2, RCAN1, HAO1,
ELAPOR2, OPN1MW3, SPMIP1, CALM1, TRAPPC6B, RPL36AL, TDG, IL21, SERPINB2, ROS1, FANCC, KIFC3, SMIM17, EPHA3, ABCB5, PSKH1, MTFR2, PLSCR5, AURKB, MANBAL, RHAG, CDC25A, TTC32, ASCL4, XYLB,
DHX32, ANKRD40, ZFAND6, PIKFYVE, ATOH7, LUM, STX7, MAD1L1, KCNE1, OR13C8, SENP5, NUDT1, AP4S1, IDH1, ZSCAN5B, SUPT6H, CLEC12A, ARAP2, ZNF282, GJA5, SNRPE, LIX1, CUL5, C1QL2, OR10K1,
ST3GAL6, PACSIN3, SELL, KDM4C, FOXC2, SLC48A1, SMPX, DARS2, GRAMD2B, PGGHG, DIPK1C, ALG3, IBSP, OSGEPL1, TBCCD1, FBXO46, VWA8, NEDD9, IL36R, KCNS1, SLC14A2, RNFT2, CLPX, DEFB116, IL36RN,
FSTL5, KCNH8, TNMD, SLC43A1, DNAJB11, FGFR1, OR52W1, KIAA0408, APEX2, CCNB3, CASP1, USP21, AGTRAP, RAP1GDS1, PCDHGA10, RBBP5, OR2A14, TLR4, PCBP2, CREBRF, BEST3, TAMM41, OR9G4, MYH8, HDGFL2,
EEF1AKMT4, SPRING1, DDX59-AS1, H3Y2, EPCIP, ERGIC2, FOXN3, SLC17A4, REG1A, RIN2, KCTD15, FANCE, DCTN1, PRIM1, CCDC181, PCDHGA1, GNL3L, TBC1D19, LRRC43, CCDC152, DUSP28, MBOAT2, MORC2, MRPL44, OR7G3,
TBC1D20, WDFY1, SIL1, DCSTAMP, LDLRAD4, GPR141, CCNC, TGM4, FAF2, PGM2, IL31, GALNT1, PSEN1, ELL2, SLC22A6, UXT, DRG2, SLC3A1, GIMAP5, MEF2C, OR10A4, LNX1, PRMT9, ADGRE1, CCNB1IP1,
SLC6A4, RAET1E, CAPN13, OR51B6, ING3, CDK6, GLIPR1L1, CELA2A, MRPL30, SFPQ, SLC22A8, ACTL6A, CATSPERB, TMPRSS3, ELOVL5, H1-2, VEGFD, DEFB130B, SLC35F3, PLOD3, RMND1, CDH20, LSM6, MTX2, CLEC9A,
DBR1, GPN3, PKIB, THNSL1, NBAS, PROSER3, CASP8AP2, EPS15L1, KDM4D, IL20RB, SMIM20, IFI44, RFX1, CKLF, RNF19A, UGT3A2, DNAJC21, ABHD4, EPDR1, ANGPTL1, SAYSD1, CDC23, ZNF648, GABARAP, HEXIM1,
HP1BP3, SLC15A2, KCNJ2, KRT24, TXNDC8, MTBP, OR6C76, ZNF582, AKAP6, KLHL32, NDUFS7, LSM14A, OR4N5, PTPRE, PCDHB16, FNTA, DEPDC1, PRKCI, HSPB6, DAD1, PELI1, ENKUR, LELP1, CERT1, SEPTIN6,
CHD9NB, IL19, PCDHGA6, SV2A, GAL3ST3, LPAR4, MYBPH, TMPRSS13, CDC26, EFR3A, TDO2, STRADA, OR5AR1, SLC16A14, SDHAF4, EIF2AK2, AKAP1, MTCL3, TAF6L, PCSK1N, SLC67A2, PCNP, KRT32, SPATA13, GLIPR1,
PSMD11, DHX29, PPA1, BLOC1S6, HOXA4, MAT1A, TAAR5, CCDC107, PCDHA11, MRPL19, GPN1, P2RY12, LMOD3, CPA2, PLET1, TIGD2, OR11L1, CTAGE9, NLRC4, FDCSP, SKAP1, PMP2, SNRPB2, OR51F2, CD83,
PTBP2, C4BPA, LYZL2, METTL24, GLMN, MCRS1, TAS2R40, UCHL3, FAM171B, TXK, LMCD1, OR6B1, POLR1B, POLR1E, AMELX, ANKRD44, ZNF35, CLVS2, RRP1B, PTCD3, IVD, FAM229B, CPB1, SFMBT2, FBLN7,
MYEF2, PGAP1, NEU4, MPPE1, NUDT7, KCNJ8, IQCJ, CRISP2, OR8I2, PSD3, DGAT2L6, SLC46A3, TMPRSS11E, OR5P3, HABP4, NDRG4, SRI, TIMM17A, PIGV, MLH3, TUBE1, FPR1, CD300LG, ZSWIM7, UTP23,
VMA21, FAR2, PRKCQ, OXR1, SLC9A4, ARHGEF33, MNAT1, PRR11, PSME4, GJD4, CCR5, THOC1, SAMD15, FIBP, CLVS1, GPM6A, SAMD9L, TMEM192, CSGALNACT2, PHF10, CLDN10, GBP5, MTREX, CMKLR2, H2BW1,
CFAP299, SRARP, TSNAX-DT, DORIP1, SLC60A2, ITGA1, RFPL4AL1, VPS13B, IFT81, GPATCH2, SIPA1L1, MYLK4, LYPD3, DAPL1, DLX1, UBL4A, SMIM12, HLA-DOB, TRAPPC5, TEX12, PCDHA13, MUC19, COX7B2, PCDHGA4, SERINC3,
ADAM2, MRPS18A, AQP4, SERPINB12, FAM187A, GRB10, EFCAB9, OR56A4, CDR2L, NAIF1, FICD, NEK5, SCP2D1, KIF4B, DNAJC24, NAP1L5, ZNF217, GNPTAB, OR5AP2, OR56B4, CD86, NDUFAF4, TMEM45A, LRRC39, UBR3,
ATP6V1C1, ADAM21, TTF2, KCTD5, IL17D, DPY30, HSPE1, BTBD16, THEMIS, UGCG, ERC2, U2SURP, ASCC3, ZNF558, KRTAP4-12, UFC1, DRAM1, MBD3L1, PDE7B, SLC25A48, HORMAD2, PTX3, ATP11C, SLC26A3, SARAF,
SOX6, AKAP4, ATP6V1B1, RBBP9, LYRM9, RRAGA, PTPRC, CCR6, MTMR7, KCNAB1, STIL, SYVN1, DGUOK, SSBP1, SEMA3E, PABPC4, SH3D19, CSTF2T, SLC35A2, ASIC5, KIAA1614, ARL8B, MS4A5, CYLC1, SPCS3,
CXCL10, SPRY1, BCL11B, SELE, SARS1, RADX, PNMA8A, PCNX1, P3R3URF, DYNC2I1, DNAI3, FIRRM, HOXA2, TSPYL4, AMT, IGSF6, CSNK1A1, SLTM, LIG4, KCNJ13, LONP1, KIF18A, METTL15, ATG4C, KAT8,
FAM221B, KCNJ1, ZDHHC6, ECSCR, UGT1A3, ZNF436, IL1RAPL2, SEMA3A, DLC1, ID2, ABHD13, MRPS35, LAMA4, THBS2, CRACD, MTRES1, IL6ST-DT, SERPINB8, PPID, SAMD7, BMS1, GABRR1, TMED9, TBC1D10A, AMIGO1,
CNTF, LRCOL1, APBA3, OR6C74, CSF3R, TMX4, SLC8A1, DNAJB2, PSMA8, GEMIN2, DDX59, DNAH7, EFEMP1, EXOC1, FAM110B, SP8, TAX1BP1, BRF2, OXT, RNF8, CLEC5A, DCP1B, TMEM214, PLAG1, LIPT1,
MTERF1, PMFBP1, HECTD4, SNX1, CDC40, EPC1, AMTN, MRPL54, PPBP, NR1H3, CISD1, DNAJC6, BBS5, ACP2, NTPCR, ZNF608, RPL27, ZG16, DDC, SELENOT, CIAO2A, ASDURF, ITGA9, SPATA19, MNDA,
LSM5, SOSTDC1, INTS10, SLC4A8, MSR1, FAM111A, MUC15, OR4A15, SLC11A1, ADAM9, BPIFB3, SCML4, FIS1, PLCG2, PDCL2, APOD, ECM2, MIPOL1, IFNE, METTL17, GRM5, ZNF266, KHDRBS2, KHDC3L, ZWILCH,
ECHDC1, NFKBIL1, FMN2, MYCT1, TFPI2, PPTC7, OLIG3, OR4K1, OR2B6, TP53RK, EHD3, CXXC1, SCGB3A2, ARPC1A, ZNF281, GMEB2, E2F5, C1QTNF7, SPARCL1, PHTF1, PCCA, FAM47E-STBD1, GTF2B, ELOVL6, ADGRG7,
TIA1, HPS6, CENATAC, MRNIP, CBLIF, RTL9, DUSP29, DEUP1, OR52P1, CCDC174, INSL6, SLC25A32, TP63, DCTN3, DALRD3, PLA1A, DNPEP, PPP1R14C, FSCB, GRK5, DNAH12, RND3, GRIA3, PURA, OTOGL,
EIF3F, KCNK18, ALDH1A1, WFDC13, ELL3, PFKFB2, ZNF260, ZBTB26, CLCN3, WRAP53, NMNAT2, NECAP1, HAS2, SLC9C1, YWHAZ, XKR9, NHEJ1, CD1D, ATP11B, MPEG1, ZBTB6, ZNF845, CLDN20, ID3, OOSP1,
GPR85, UFL1, CLDN11, PARVA, APH1A, CRPPA, CCDC198, SMIM44, SPMIP6, LRRC69, ERMARD, TIMELESS, RPS9, DYNLT2, H2AB2

Link: https://ncbi.nlm.nih.gov/gene/18291
